# autosomal recessive axonal Charcot-Marie-Tooth disease with vocal cord paresis

Organism: Homo sapiens
Source: Rat Genome Database disease ontology annotations
Evidence codes: EXP inferred from experiment; IAGP association of genotype and phenotype

A Charcot-Marie-Tooth disease type 4 that is characterized by the absence of sensory loss with an onset age of 15 to 25 years and that has material basis in heterozygous mutation in the gene encoding heat-shock 22-kD protein-8 (HSPB8) on chromosome 12q24.

Genes annotated directly (4):
- GDAP1 (ganglioside induced differentiation associated protein 1): IAGP from ClinVar; IAGP from OMIM; IAGP from ClinVar PMID:11743579; 8 more
- COL5A1 (collagen type V alpha 1 chain): IAGP from ClinVar PMID:25326637
- LRSAM1 (leucine rich repeat and sterile alpha motif containing 1): EXP from CTD PMID:22781092
- LOC101448202 (uncharacterized LOC101448202): IAGP from ClinVar PMID:25326637

Identifier: DOID:0051028
Synonyms: Charcot-Marie-Tooth Disease Type 4A, Axonal Form; Charcot-Marie-Tooth neuropathy, axonal, with vocal cord paresis, autosomal recessive; Charcot-Marie-Tooth with vocal cord paresis; CMT2 WITH VOCAL CORD PARESIS, AUTOSOMAL RECESSIVE; NEUROPATHY, AXONAL, WITH VOCAL CORD PARESIS, AUTOSOMAL RECESSIVE
Parent terms: is a Charcot-Marie-Tooth disease type 4; is a autosomal recessive disease; is a Vocal Cord Paralysis
